degenerative myopia
Mus musculus, Rat Genome Database disease ontology annotations

Excessive axial myopia associated with complications (especially posterior staphyloma and CHOROIDAL NEOVASCULARIZATION) that can lead to BLINDNESS.

Identifier: DOID:11829
Synonyms: degenerative myopias; Pathological Myopia; Pathological Myopias; progressive high (degenerative) myopia; progressive high myopia; Progressive Myopia
Parent terms: is a myopia; is a eye degenerative disease
Evidence codes: IAGP association of genotype and phenotype; ISO sequence orthology

Genes annotated directly (2):
- H2-Ab1 (histocompatibility 2, class II antigen A, beta 1): ISO PMID:10887689 | susceptibility, ISO PMID:11864433
- Lrp2 (low density lipoprotein receptor-related protein 2): IAGP from MouseDO
